Organism: Escherichia coli K-12
Source: Gene Ontology annotations
Aspect: biological process
Evidence codes: IDA direct assay; IEA electronic annotation; IMP mutant phenotype

Genes annotated directly (3):
- pldB (lysophospholipase L2): involved in, IMP PMID:1649829
- lplT (lysophospholipid transporter): involved in, IDA PMID:15661733; IMP PMID:26613781
- gpsA (glycerol-3-phosphate dehydrogenase): involved in, IEA

Further genes annotated to more specific terms (20):
gnsA, pgsA, clsA, plsB, plsC, cysQ, pgpA, cdsA, pgpB, clsC, rssA, suhB, psd, pssA, pldA, clsB, cdh, dgkA, pgpC, glpQ

GO term: glycerophospholipid metabolic process
The chemical reactions and pathways involving glycerophospholipids, any derivative of glycerophosphate that contains at least one O-acyl, O-alkyl, or O-alkenyl group attached to the glycerol residue.
Identifier: GO:0006650
Synonyms: glycerophospholipid metabolism; phosphoglyceride metabolic process; phosphoglyceride metabolism
Parent terms: is a phospholipid metabolic process; is a glycerolipid metabolic process
Child terms with annotated genes: phosphatidylethanolamine metabolic process (3); CDP-diacylglycerol metabolic process (4); phosphatidylcholine metabolic process (1); phosphatidylglycerol metabolic process (9); phosphatidic acid metabolic process (2); glycerophospholipid biosynthetic process (15); glycerophospholipid catabolic process (2); phosphatidylinositol metabolic process (2)
